Influenza A virus (A/Chile/1/1983(H1N1)): curated Gene Ontology annotations
Source: UniProt-GOA
Evidence codes: ISS sequence or structural similarity

symbiont-mediated suppression of host cytoplasmic pattern recognition receptor signaling pathway via inhibition of MAVS activity (biological process, GO:0039545)
- PB1 (Protein PB1-F2): involved in, ISS

host cell cytoplasm (cellular component, GO:0030430)
- PA (Protein PA-X): located in, ISS

host cell nucleus (cellular component, GO:0042025)
- PA: located in, ISS
